Set: Coffin syndrome 1
Species: Homo sapiens
Database: Enrichr library Rare Diseases AutoRIF ARCHS4 Predictions
Set type: genes associated with a disease
Resource: https://amp.pharm.mssm.edu/geneshot/

Genes (200):
ABL1, ACIN1, ADD1, AFDN, AFF4, AKAP8L, ANKRD17, ANKRD52, AP2B1, APP, ARHGAP21, ARHGAP35, ARHGEF11, ARHGEF12, ARHGEF2, ASXL1, ATN1, ATRN, ATXN2L, ATXN7L3, BAG6, BAZ2A, BLTP1, BLTP2, CABIN1,
CCAR2, CDC42BPB, CHD3, CHD4, CHERP, CIC, CKAP5, CLASP1, CLSTN3, CMTR1, CNOT1, CPSF7, CREBBP, DCAF8, DDX17, DDX42, DIDO1, DIP2B, DVL3, DYNC1H1, EEF2, EIF4G1, EP300, EP400, EXOC7,
FAM168A, FAM168B, FBXL19, FUS, GANAB, GBF1, GCN1, GNB1, GTF2I, GTF2IP4, GTF3C1, HCFC1, HDLBP, HECTD4, HERC1, HERC2, HIPK2, HIRA, HNRNPL, HNRNPU, HNRNPUL1, HNRNPUL2, HP1BP3, HTT, HUWE1,
IGF2R, ILF3, INCENP, INTS1, INTS3, KDM3B, KDM5C, KHSRP, KIF1B, KMT2A, LARP1, LDB1, LENG8, LMNB1, MACF1, MAP4, MAP4K4, MAPK8IP3, MCM3AP, MED12, MED13L, MEGF8, MGRN1, MICAL3, MINK1,
MPRIP, MTCL2, MTOR, NCOR2, NEURL4, NOP9, NR2C2, NSD1, NSD2, NUMA1, NUP153, PANK3, PBX2, PHF2, PHRF1, PI4KA, PKD1P1, PLCG1, POLR2A, POM121, PPP1R9B, PPP3R1, PPP6R2, PRPF8, PRR12,
PRRC2A, PRRC2B, PTPN11, PTPRS, QKI, RAD23B, RAI1, RALGAPB, RBM33, RERE, RNF169, RP11-958N24.1, RPTOR, SBF1, SCAF1, SEC16A, SEPTIN9, SF1, SFPQ, SIN3B, SKI, SMARCC2, SMARCD1, SMG1, SMG5,
SMG6, SNRNP200, SP1, SPAG9, SPEN, SPTAN1, SPTBN1, SRCAP, SREBF2, SRRM2, STRN, STRN4, SUGP2, SUPT6H, SYMPK, SYNGAP1, TAF15, TAOK2, TBC1D9B, TCF20, TET3, TLN1, TNPO2, TRAPPC10, TRIP12,
TRRAP, UBP1, UBQLN1, UBR4, UBR5, UBTF, UGGT1, UPF1, USP19, USP24, VPS13D, WASH5P, WDFY3, WDR26, WDR82, WNK1, YLPM1, YWHAG, ZC3H7B, ZFP91, ZMIZ1, ZNF592, ZNF609, ZNF664, ZSWIM8
